Cytoplasmic large ribosomal subunit (RPL)
Drosophila melanogaster, FlyBase gene groups

Identifier: FBgg0000200
Parent terms: subgroup of Cytoplasmic ribosomal subunits (CRP)

Members (51):
RpL36A, RpL31, RpL37A, RpL30, RpL10, RpL34b, RpL15, RpL28, RpL22, RpL14, RpL29, RpL3, RpL7A, RpL19, RpL27A, RpL40, RpL17, RpLP1, RpL13A, RpL8, RpL38, RpL10Ab, RpL32, RpL41, RpL5,
RpLP0, RpL24-like, RpL23, RpL6, RpL4, RpLP0-like, RpL7-like, RpL9, RpL11, RpL36, RpL35A, RpL24, RpL37-1, RpL35, RpL21, RpL39, RpL13, RpL7, RpL26, RpL23A, RpL18, RpLP2, RpL27, RpL12, RpL18A,
RpL34a
